# KIF26B

Organism: Homo sapiens
Source: miEAA, miRTarBase mature

microRNAs (11):
hsa-miR-20a-5p, hsa-miR-3944-3p, hsa-miR-4279, hsa-miR-4530, hsa-miR-4690-3p, hsa-miR-501-5p, hsa-miR-5685, hsa-miR-627-3p, hsa-miR-629-3p, hsa-miR-634, hsa-miR-6795-3p
